LINC00303 (Homo sapiens): relations recorded in MSigDB transcription factor motif sets

LINC00303 has its expression controlled by ESRRA; MEF2A; PAX4; REPIN1; UBP1; VSX1.